RNA surveillance
Xenopus laevis, Gene Ontology annotations

A process that identifies and degrades defective or aberrant RNAs.

Identifier: GO:0071025
Synonyms: aberrant RNA catabolic process; RNA quality control
Parent terms: is a RNA catabolic process
Child terms with annotated genes: nuclear RNA surveillance (12)
Aspect: biological process
Evidence codes: IEA electronic annotation; ISS sequence or structural similarity

Genes annotated directly (2):
- pelo.L (pelota homolog L homeolog): acts upstream of or within, IEA
- gtpbp1.S (GTP binding protein 1 S homeolog): acts upstream of or within, ISS

Further genes annotated to more specific terms (12):
dxo.L, ints12.L, ints12.S, ints13.S, ints4.L, ints6.L, ints6.S, ints6l.L, ints8.S, ints9.S, wdr82.L, wdr82.S
